Organism: Homo sapiens
Source: Enrichr library DisGeNET
Set type: genes associated with a disease
Resource: https://www.disgenet.org

Genes (13):
FBN1 AGT TGFB1 TGFBR1 COL3A1 SLC2A10 TGFBR2 TGFB2 SLC2A11 TGFB3 GREM1 ELN SMAD3

Set: Loeys-Dietz Syndrome
